# Stage IV Nasopharyngeal Carcinoma

Organism: Homo sapiens
Source: DisGeNET, all sources
Class: Neoplastic Process

Score below 0.1, mostly text-mined (16):
ALB, AKT1, CRP, EGFR, EPHA2, ERCC1, PSMB9, THY1, TNF, XRCC1, CXCR4, PDLIM7, TES, CD274, RASSF6, MIR675

UMLS: C1377919
